microRNA set: NONMMUG004339
Species: Mus musculus
Database: miEAA, NPInter precursor

microRNAs (4):
- mmu-mir-122
- mmu-mir-200b
- mmu-mir-374b
- mmu-mir-494
